GO term: ERAD pathway
Species: Bos taurus
Database: Gene Ontology annotations
Description: The protein catabolic pathway which targets endoplasmic reticulum (ER)-resident proteins for degradation by the cytoplasmic proteasome. It begins with recognition of the ER-resident protein, includes retrotranslocation (dislocation) of the protein from the ER to the cytosol, protein modifications necessary for correct substrate transfer (e.g. ubiquitination), transport of the protein to the proteasome, and ends with degradation of the protein by the cytoplasmic proteasome.
Identifier: GO:0036503
Synonyms: endoplasmic reticulum-associated degradation; protein degradation by ERAD
Parent terms: is a proteasomal protein catabolic process; is a response to endoplasmic reticulum stress; is a response to chemical
Child terms with annotated genes: retrograde protein transport, ER to cytosol (13)
Aspect: biological process
Evidence codes: IBA biological aspect of ancestor; IEA electronic annotation; ISS sequence or structural similarity

Genes annotated directly (11):
- CCDC47 (coiled-coil domain containing 47): involved in, ISS; IEA
- DERL3 (derlin 3): involved in, IBA; IEA; ISS
- FAF2 (Fas associated factor family member 2): involved in, ISS; IBA
- FBXO6 (F-box protein 6): involved in, ISS; IBA
- HSP90B1 (heat shock protein 90 beta family member 1): involved in, ISS; IBA; IEA
- OS9 (OS9 endoplasmic reticulum lectin): involved in, IEA; IBA; ISS
- UBE2G2 (ubiquitin conjugating enzyme E2 G2): involved in, ISS; IBA; IEA
- UBXN4 (UBX domain protein 4): involved in, ISS; IBA; IEA
- UBXN8 (UBX domain protein 8): involved in, IEA; ISS
- VCP (valosin containing protein): involved in, IEA; ISS
- YOD1 (YOD1 deubiquitinase): involved in, ISS; IBA

Genes annotated directly: involved in, IBA (23):
- ANKZF1 (ankyrin repeat and zinc finger peptidyl tRNA hydrolase 1)
- CALR (calreticulin)
- CALR3 (calreticulin 3)
- CLGN (calmegin)
- DNAJB9 (DnaJ heat shock protein family (Hsp40) member B9)
- F1MKA7
- FBXO2 (F-box protein 2)
- HSPA5 (heat shock protein family A (Hsp70) member 5)
- LOC508086 (F-box only protein 27)
- LOC786995 (F-box only protein 27-like)
- MAN1A1 (mannosidase alpha class 1A member 1)
- MAN1C1 (mannosidase alpha class 1C member 1)
- MARCHF6 (membrane associated ring-CH-type finger 6)
- NCCRP1 (NCCRP1, F-box associated domain containing)
- NPLOC4 (NPL4 homolog, ubiquitin recognition factor)
- PSMC6 (proteasome 26S subunit, ATPase 6)
- RNF145 (ring finger protein 145)
- RNF175 (ring finger protein 175)
- RNF5 (ring finger protein 5)
- SEL1L2 (SEL1L2 adaptor subunit of ERAD E3 ubiquitin ligase)
- TRIM13 (tripartite motif containing 13)
- UBE2J2 (ubiquitin conjugating enzyme E2 J2)
- UBXN10 (UBX domain protein 10)

Genes annotated directly: involved in, IEA (17):
- A0AAF6Z7L1
- DNAJC10 (DnaJ heat shock protein family (Hsp40) member C10)
- AUP1 (AUP1 lipid droplet regulating VLDL assembly factor)
- AMFR (autocrine motility factor receptor)
- A0AAA9SI25
- EDEM2 (ER degradation enhancing alpha-mannosidase like protein 2)
- BAG6 (BAG cochaperone 6)
- TOR1A (torsin family 1 member A)
- EDEM3 (ER degradation enhancing alpha-mannosidase like protein 3)
- LOC100336900 (mannosidase, alpha, class 1B, member 1)
- ERLEC1 (endoplasmic reticulum lectin 1)
- TMEM129 (transmembrane protein 129, E3 ubiquitin ligase)
- BRSK2 (BR serine/threonine kinase 2)
- EDEM1 (ER degradation enhancing alpha-mannosidase like protein 1)
- JKAMP (JNK1/MAPK8 associated membrane protein)
- WFS1 (wolframin ER transmembrane glycoprotein)
- UBE4B (ubiquitination factor E4B)

Genes annotated directly: involved in, IBA; IEA (14):
- DERL1 (derlin 1)
- DERL2 (derlin 2)
- ERLIN1 (ER lipid raft associated 1)
- FOXRED2 (FAD dependent oxidoreductase domain containing 2)
- MAN1B1 (mannosidase alpha class 1B member 1)
- RNF103 (ring finger protein 103)
- RNF139 (ring finger protein 139)
- SEL1L (SEL1L adaptor subunit of ERAD E3 ubiquitin ligase)
- SYVN1 (synoviolin 1)
- UBE2J1 (ubiquitin conjugating enzyme E2 J1)
- UBQLN1 (ubiquilin 1)
- UBQLN2 (ubiquilin 2)
- UFD1 (ubiquitin recognition factor in ER associated degradation 1)
- USP19 (ubiquitin specific peptidase 19)

Genes annotated directly: involved in, IEA; IBA (4):
ERLIN2, TMUB1, TMUB2, UBE4A

Genes annotated directly: involved in, ISS (4):
- DNAJB12 (DnaJ heat shock protein family (Hsp40) member B12)
- RCN3 (reticulocalbin 3)
- SGTA (small glutamine rich tetratricopeptide repeat co-chaperone alpha)
- UBXN6 (UBX domain protein 6)

Further genes annotated to more specific terms (4):
AFG2B, BCAP29, HM13, SELENOS
